# GMEB1 (glucocorticoid modulatory element binding protein 1)

Organism: Homo sapiens
Source: ChEA3 tissue library, hematopoietic
Content: genes co-expressed with the factor in samples of this tissue

Co-expressed genes (300):
OR6C72P, RP11-775A1.2, RP11-12D5.4, AJ239321.3, RP11-467N20.11, RP11-726G23.6, TBC1D3P6, UBQLN4P2, RPSAP68, UNC93B8, ANKRD60, AC013269.5, IQCF5, AC016831.3, RP11-350E12.6, CTD-2613O8.1, RP11-124D2.1, RP11-83M16.4, ZNF90P2, OR52E8, CTD-2008P7.5, RP4-631H13.5, RP11-96K14.1, OR5A1, IFITM5,
RP11-6F2.3, GPR42, RPL6P12, OR5G4P, CA5AP1, SIGLEC31P, RP11-60C6.8, ACTR3P2, HDAC1P2, FDPSP5, ZNF607, AC104978.1, RP11-844P9.4, OR52J3, RP11-382M14.1, RCBTB2P1, CRIPTOP7, RP11-229P13.27, PSEN2, RP11-221H10.2, RP11-82O2.2, ZNF559-ZNF177, FFAR3, VN1R104P, MAP3K7,
NPY4R, CNTF, AC144838.3, RP11-74C1.2, PDCL3P7, CASP9, RP4-803A2.2, OR2V1, HSPE1P12, NUS1P2, RBM18, PIGY, PABPC1P13, CTC-278L1.1, MTND4LP19, KRT24, CTD-2561J22.1, GARIN1B, GPRIN2, PRB2, FDPSP1, FDPSP8, BBS1, RP11-242C24.3, NPY4R2,
ZNF747, RBMXL2, RASSF8, GGT6, RP11-325L12.5, NUS1P1, GGTLC5P, FDX1, RP11-707M1.7, ZNF788P, MROH5, AC002486.2, BRCC3, RP11-680E19.1, GDPD3, ZNF718, ADGRF2P, OR2A42, SLC35E4, RP11-609L3.1, C6, RARRES2P5, GDF7, MPV17L, PRR13P7,
KRT8P27, PAX7, ZNF460, OR2A20P, SYT11, RP11-38O14.6, ZNF529, RABEPKP1, PEDS1, FTO, MECOM, RP11-619A10.1, AC073657.1, MTCO3P24, CEP70, TBC1D25, MTND5P21, PRR19, TRIM64FP, BNIP3P28, TK2, NMNAT1, VDAC1P1, SUPT20HL1, EML1,
RP5-1009N12.1, GAPDHP47, GTPBP8, GALR1, ACBD7, CH17-258A22.4, PRB3, AC023491.2, RP11-259F16.3, MOGAT3, RP11-14C10.2, TACC2, TASL, DACT3, RP1-28C20.1, RP11-176H8.3, TSLIG3C, RP11-170L3.4, LY75, TIPE1, P2RX5-TAX1BP3, ALOX12B, PIRT, XKR4, RP11-32B5.2,
PANX1, LYPD5, SLC28A2, PDE4D, PTPN2P2, Z97634.3, ZNF461, IST1, TVP23CP2, RP11-397A15.4, ZNF674, TMPRSS3, SYP, LEAP2, AP000351.3, CEP20, RIN2, PIGR, AC016753.1, MUC15, SLC8A1, PARN, INO80D, RP11-345F18.1, TINCR,
CA14, IYD, SUMO4, KIR3DX1, KCNK3, FRMPD2, PLA2G4C, ACTR10, POM121L3P, ADAMTS4, ADAM29, CA5A, GRIK2, AC131263.1, MFHAS1, CCDC198, SCIN, COX5BP8, UVSSA, CLUHP11, SLC1A6, RP11-156P1.2, RP11-382D8.5, MTHFD1P1, RPS20P32,
XRN1, PDE4C, LRRC37A12P, AP4S1, CHRNA7, RBFOX3, YWHAQP5, RP5-849H19.2, CYP27C1, LNPK, GCNA, TXNL4A, RP5-1198O20.5, PRSS27, RP1-34L19.1, SSTR2, AC010900.2, RSU1P2, PABPC1L2A, HRH4, C4orf36, LA16C-13E4.3, VSTM2A, RPS18P9, GHR,
NHLRC3, NPFFR1, ZNF221, NPTXR, CTD-2547L16.3, RP4-635E18.9, ANTKMT, RP11-617J18.1, HMGB1P5, POPDC1, MKRN9P, DOC2A, ARHGEF4, ZNF382, KASH5, SLC24A2, SLC30A2, UBE2Q2P2, SULT2A1, LGI1, HES2, ZFP90, CATSPERG, ZNF383, RPL17P49,
RP11-58E21.1, HMGB1P39, PPP1R1C, BCLAF1P1, RP11-313H3.1, ZNF33A, KIRREL3, PIAS2, RNF222, AL049794.1, USHBP1, RP11-157F20.1, MOBP, FBXW12, KMT5B, CCDC40, OR4A44P, DENND2C, CTD-2521M24.13, RAB29, ARK2C, ARID4A, TMEM78, AKR1D1, TCF23,
EIF2S3, PRELP, NCCRP1, CD300LD, HAMP, RP11-286N22.8, FDPSP4, ZNF835, RIMS2, TRPV3, SAMD5, RP11-347C12.3, VWA1, OSBPL10, PRSS44P, SLC4A5, CCDC38, TOR1AIP2, RP11-400K9.2, SLITRK5, CYP17A1, RBM22P2, TNFRSF9, SH2D3A, DRAXIN
